MBD6 (methyl-CpG binding domain protein 6)
Homo sapiens, ChEA3 tissue library, other lower GI

Content: genes co-expressed with the factor in samples of this tissue

Co-expressed genes (300):
ATN1 FBRS PLXNB2 STRN4 TBC1D9B SDF4 MT-CO1 TAF1C MTA1 CLPTM1 BAG6 ATF6B TMEM259 SNRNP70 SF1 GIGYF1 CIC TMEM94 U2AF2 INPPL1 MYO1C GSK3A ZMIZ2 CLCN7 KMT2B
REXO1 FHIP2B SLC38A10 HDAC10 ARF1 PPARD PKD1 CSNK1G2 UBA1 TLE5 ACAP3 PFKL TRAF7 BRD2 CTDSP1 RNF44 KHSRP SCRIB ABHD17A SRRT TRIP10 MAPK8IP3 TSC2 CYTH2 MOGS
GDI1 ANAPC2 TAOK2 MGRN1 TMEM214 SYVN1 PXN PTBP1 DNAJB2 LGALS3BP RAB11FIP3 ATP6AP1 MKNK2 NCOR2 MINK1 PCNX3 CALM3 POFUT2 UPF1 MEN1 CHERP ABCA2 NXF1 CEP170B RHOT2
TUBGCP6 LZTR1 PFN1 PRRC2A SSH3 CTB-50L17.10 ARFGAP1 LENG8 SZRD1 PPP1R12C PLA2G6 GRN ULK1 SUPT5H ATXN7L3 TNK2 CIZ1 ARHGDIA MLXIP CSNK1D PLEKHG5 WIZ ERF RUSF1 RP11-1212A22.1
UBTF DGCR2 SGSM3 TNS2 PPP6R2 PPIL2 PRR12 NADK STK25 DENND4B UCKL1 SBF1 SETD1A CNOT3 SH2B1 MIB2 ATXN2L PPP6R1 CTSD SYMPK DCTN1 CHPF ZDHHC8 DAB2IP CAPN15
ZNF512B IDUA MAST2 PACS2 TMEM63B LRP10 CRTC2 OGFR USF2 PRKCSH SIN3B KAT2A NUCB1 RP11-958N24.1 FBRSL1 CYB5R3 INTS1 MED15 ARHGEF1 SREBF2 AKAP17A POM121 IGSF8 RAVER1 FKBP8
CNOT12 DAP PTPN23 INO80E AGRN LRCH4 SETD1B NDOR1 RER1 DVL3 PNPLA2 SMPD4 MIDN TOM1L2 MLLT1 OTUD5 WDR6 CSNK1E SEC16A ZFAND3 ULK3 AKAP8L NFE2L1 STAT6 AKT1
CFL1 PSKH1 BTBD2 P4HB PLEC NCKIPSD SCAP DVL1 SLC39A13 CD81 HDAC6 CANT1 FLII ANO8 FLOT1 GAK PGGHG TSC22D4 SCAMP2 ARHGAP33 MBOAT7 MXD4 PNPLA7 PLXNB1 PTPN18
ZC3H18 TRAPPC14 ZNF768 SREBF1 TRIM8 CPSF1 DMPK NPEPL1 HNRNPUL1 MAP7D1 TRABD CLK2 MAEA SLC26A6 EMC10 CENPT TOB2 GRINA RXRB KDM6B ATG9A ENGASE MEF2D GNAI2 WASF2
TPCN1 RERE CLSTN1 AP3D1 LTBP3 LEMD2 BCL9L SEPTIN9 SGSH CDK9 LAMB2 SEMA4C LAMA5 DOT1L PABPN1 KIAA2013 SLC39A7 TEAD3 PBXIP1 RNF10 LTBP4 NHSL3 BCAR1 TYK2 FASN
AMDHD2 AP2M1 TAFAZZIN INTS11 DOCK6 SLC12A7 RANBP10 NCLN CAMTA2 GIT1 PTOV1 GGA3 SCAF1 CAPN1 QARS ZER1 EVI5L GATAD2A CHMP1A EIF4H TCF3 GAA NACC1 USP36 CTTN
RGL2 BTBD6 PGAP6 HPS1 USP20 COL6A1 TNPO2 MLLT6 EIF4G1 TNRC18 MT-CYB RNF40 ARF3 BAZ2A ATF4 LAMP1 PIP5K1C TMEM129 CTBP1 RAB11B SH3GL1 JUP BAP1 DNM2 MLF2
